Organism: Bos taurus
Source: Gene Ontology annotations
Aspect: biological process
Evidence codes: IBA biological aspect of ancestor; IEA electronic annotation

Genes annotated directly (3):
- MTHFR (methylenetetrahydrofolate reductase): involved in, IBA
- MTR (5-methyltetrahydrofolate-homocysteine methyltransferase): involved in, IEA; IBA
- MTRR (5-methyltetrahydrofolate-homocysteine methyltransferase reductase): involved in, IBA; IEA

Further genes annotated to more specific terms (2):
- BHMT2 (betaine--homocysteine S-methyltransferase 2)
- BHMT (betaine--homocysteine S-methyltransferase)

GO term: L-methionine biosynthetic process
The chemical reactions and pathways resulting in the formation of L-methionine, the L-enantiomer of (2S)-2-amino-4-(methylsulfanyl)butanoic acid.
Identifier: GO:0071265
Synonyms: L-methionine anabolism; L-methionine biosynthesis; L-methionine formation; L-methionine synthesis
Parent terms: is a sulfur amino acid biosynthetic process; is a L-methionine metabolic process; is a aspartate family amino acid biosynthetic process
Child terms with annotated genes: L-methionine salvage (3)
